rostrocaudal neural tube patterning
Mus musculus, Gene Ontology annotations

The process in which the neural tube is divided into specific regions along the rostrocaudal axis.

Identifier: GO:0021903
Parent terms: is a anterior/posterior pattern specification; part of neural tube patterning
Child terms with annotated genes: forebrain-midbrain boundary formation (1); zona limitans intrathalamica formation (1); midbrain-hindbrain boundary development (9)
Aspect: biological process
Evidence codes: IEA electronic annotation; IMP mutant phenotype; ISO sequence orthology

Genes annotated directly (3):
- Atp6ap2 (ATPase, H+ transporting, lysosomal accessory protein 2): involved in, IEA; ISO
- Bmi1 (Bmi1 proto-oncogene, polycomb ring finger): acts upstream of or within, IMP (occurs in neural tube) PMID:8887324
- Sox17 (SRY (sex determining region Y)-box 17): acts upstream of or within, IMP PMID:19913509

Further genes annotated to more specific terms (11):
- En1 (engrailed 1)
- Fgf8 (fibroblast growth factor 8)
- Gbx2 (gastrulation brain homeobox 2)
- Hes1 (hes family bHLH transcription factor 1)
- Hes3 (hes family bHLH transcription factor 3)
- Kdm2b (lysine (K)-specific demethylase 2B)
- Lrp6 (low density lipoprotein receptor-related protein 6)
- Pax6 (paired box 6)
- Shh (sonic hedgehog signaling molecule)
- Ssbp3 (single-stranded DNA binding protein 3)
- Wnt1 (WNT family member 1)
